Organism: Homo sapiens
Source: Harmonizome dataset COMPARTMENTS Text-mining Protein Localization Evidence Scores
Set type: cellular component
Association: protein-cellular component associations from automated text-mining of biomedical literature
Measurement: association by text-mining

Genes (52):
CPSF3 CPSF1 CSTF3 CSTF2 CSTF1 CPSF2 PCF11 SYMPK CSTF2T CPSF4 WDR33 CPSF6 BARD1 INTS9 DSE INTS6 MPZL2 DDX1 INTS11 FGG SRSF3 SSU72 EEF1G FIP1L1 PARN
LSM11 BRAP GTF2B STRBP NCBP2 PTBP1 GGH CNBP MBNL1 CDC73 FGB RNASE2 ERAP1 UBA1 FGA CDK8 SLBP U2AF2 TAT CLPP CPEB1 MMP10 ADSL CDK9 PTPN3
HAMP HSF1

Set: mrna cleavage factor complex
Any macromolecular complex involved in cleavage or polyadenylation of mRNA molecules. (Gene Ontology, GO_0005849)
